Organism: Homo sapiens
Source: Harmonizome dataset HMDB Metabolites of Enzymes
Set type: metabolite
Association: protein-metabolite associations by manual literature curation
Measurement: association by literature curation

Genes (34):
APOA1, APOA4, APOA5, APOB, APOC3, APOE, CD36, CEL, CES1, CETP, CPT1A, CPT1B, CPT2, DGAT1, DGAT2, LIPA, LIPC, LIPE, LIPF, LIPG, LPL, MGLL, MOGAT1, MOGAT2, MOGAT3,
MTTP, P4HB, PLB1, PNLIP, PNLIPRP1, PNLIPRP2, PNPLA3, PNPLA4, SLC27A1

Gene set: TG(14:1(9Z)/20:4(5Z,8Z,11Z,14Z)/18:3(9Z,12Z,15Z))
Link: http://www.hmdb.ca/metabolites/HMDB48177
